Organism: Homo sapiens
Source: Enrichr library Virus-Host PPI P-HIPSTer 2020
Set type: human proteins that interact, or are predicted to interact, with a virus or viral protein
Resource: http://phipster.org/

Genes (22):
- YWHAG (tyrosine 3-monooxygenase/tryptophan 5-monooxygenase activation protein gamma)
- SRC (SRC proto-oncogene, non-receptor tyrosine kinase)
- CD55 (CD55 molecule (Cromer blood group))
- YWHAB (tyrosine 3-monooxygenase/tryptophan 5-monooxygenase activation protein beta)
- TAP2 (transporter 2, ATP binding cassette subfamily B member)
- ATM (ATM serine/threonine kinase)
- YWHAZ (tyrosine 3-monooxygenase/tryptophan 5-monooxygenase activation protein zeta)
- TK1 (thymidine kinase 1)
- GRB2 (growth factor receptor bound protein 2)
- YWHAH (tyrosine 3-monooxygenase/tryptophan 5-monooxygenase activation protein eta)
- YWHAE (tyrosine 3-monooxygenase/tryptophan 5-monooxygenase activation protein epsilon)
- BRCA1 (BRCA1 DNA repair associated)
- PSMC2 (proteasome 26S subunit, ATPase 2)
- CXADR (CXADR cell adhesion molecule)
- VCP (valosin containing protein)
- PSMC4 (proteasome 26S subunit, ATPase 4)
- TERF1 (telomeric repeat binding factor 1)
- YWHAQ (tyrosine 3-monooxygenase/tryptophan 5-monooxygenase activation protein theta)
- CLPB (ClpB family mitochondrial disaggregase)
- PSMC1 (proteasome 26S subunit, ATPase 1)
- TERF2 (telomeric repeat binding factor 2)
- STAT1 (signal transducer and activator of transcription 1)

Gene list: Enterovirus B protein 2C
